Transcription factor: Ddx21 (DExD box helicase 21)
Species: Mus musculus
Database: TransmiR v3, ChIP-seq

Level 1: binding at a predicted promoter (82):
mmu-mir-6930, mmu-mir-497b, mmu-mir-6546, mmu-mir-12197, mmu-mir-339, mmu-mir-25, mmu-mir-7055, mmu-mir-5620, mmu-mir-3086, mmu-mir-1931, mmu-mir-7085, mmu-mir-7065, mmu-mir-21a, mmu-mir-135b, mmu-mir-1955, mmu-mir-219a-1, mmu-mir-5119, mmu-mir-6922, mmu-mir-1945, mmu-mir-1271, mmu-mir-12187, mmu-mir-26b, mmu-mir-12202, mmu-mir-6926, mmu-mir-146b,
mmu-mir-5104b, mmu-mir-8111, mmu-mir-701, mmu-mir-695, mmu-mir-128-1, mmu-mir-6951, mmu-mir-6921, mmu-mir-7012, mmu-mir-3083b, mmu-mir-5627, mmu-mir-7227, mmu-mir-191, mmu-mir-1902, mmu-mir-23b, mmu-mir-692-3, mmu-mir-425, mmu-mir-7658, mmu-mir-484, mmu-mir-5106, mmu-mir-106b, mmu-mir-1946b, mmu-mir-12191, mmu-mir-3063, mmu-mir-187, mmu-mir-7657,
mmu-mir-6376, mmu-mir-8107, mmu-mir-12185, mmu-mir-7655, mmu-mir-688, mmu-mir-1893, mmu-mir-138-2, mmu-mir-93, mmu-mir-7673, mmu-mir-12193, mmu-mir-6409, mmu-mir-27b, mmu-mir-5136, mmu-mir-12188, mmu-mir-1970b, mmu-mir-12206, mmu-mir-5615-1, mmu-mir-12186, mmu-mir-12180, mmu-mir-1970c, mmu-mir-24-1, mmu-mir-7048, mmu-mir-6929, mmu-mir-9718, mmu-mir-1956,
mmu-mir-7088, mmu-mir-8109, mmu-mir-505, mmu-mir-6236, mmu-mir-101c, mmu-mir-7091, mmu-mir-6943

Level 2: binding at a promoter supported by high-throughput data (281):
mmu-mir-5122, mmu-mir-7063, mmu-mir-6418, mmu-mir-6931, mmu-mir-7219, mmu-mir-6933, mmu-mir-5113, mmu-mir-7089, mmu-mir-6997, mmu-mir-3103, mmu-mir-101b, mmu-mir-693, mmu-mir-6992, mmu-let-7g, mmu-mir-7115, mmu-mir-301a, mmu-mir-5623, mmu-mir-706, mmu-mir-7068, mmu-mir-6986, mmu-mir-3473g, mmu-mir-6936, mmu-mir-697, mmu-mir-6541, mmu-mir-692-1,
mmu-mir-6904, mmu-let-7d, mmu-mir-7049, mmu-mir-29b-2, mmu-mir-2861, mmu-mir-8112, mmu-mir-7646, mmu-mir-3094, mmu-mir-3535, mmu-mir-6907, mmu-mir-7648, mmu-mir-1938, mmu-mir-6402, mmu-mir-5621, mmu-mir-7027, mmu-mir-3618, mmu-mir-3620, mmu-mir-7087, mmu-mir-6967-2, mmu-mir-7067, mmu-mir-22, mmu-mir-30d, mmu-mir-6948, mmu-mir-8094, mmu-mir-719,
mmu-mir-3101, mmu-mir-1291, mmu-mir-7084, mmu-mir-1967, mmu-mir-6960, mmu-mir-5625, mmu-mir-1929, mmu-mir-6964, mmu-mir-3091, mmu-mir-664, mmu-mir-6961, mmu-mir-3572, mmu-mir-3569, mmu-mir-343, mmu-mir-7238, mmu-mir-1843b, mmu-mir-3474, mmu-mir-6516, mmu-mir-7059, mmu-mir-6928, mmu-mir-186, mmu-mir-6955, mmu-mir-5710, mmu-mir-7037, mmu-mir-6946,
mmu-mir-7669, mmu-mir-6979, mmu-mir-707, mmu-mir-28c, mmu-mir-8104, mmu-mir-6920, mmu-mir-7053, mmu-mir-7651, mmu-mir-7661, mmu-mir-6965, mmu-mir-1957a, mmu-mir-7090, mmu-mir-3971, mmu-mir-6914, mmu-mir-103-1, mmu-mir-3077, mmu-mir-872, mmu-mir-1839, mmu-mir-6942, mmu-mir-8092, mmu-mir-5131, mmu-mir-15b, mmu-mir-7046, mmu-mir-8118, mmu-mir-6973b,
mmu-mir-7079, mmu-mir-1894, mmu-mir-148a, mmu-mir-1896, mmu-mir-5134, mmu-mir-744, mmu-mir-3473d, mmu-mir-5622, mmu-mir-7016, mmu-mir-7019, mmu-mir-6912, mmu-mir-5128, mmu-mir-6919, mmu-mir-5619, mmu-mir-5125, mmu-mir-7052, mmu-mir-7650, mmu-mir-3066, mmu-mir-6932, mmu-mir-8102, mmu-mir-7006, mmu-mir-7036a, mmu-mir-1892, mmu-mir-6970, mmu-mir-7036b,
mmu-mir-6994, mmu-mir-3473e, mmu-mir-1951, mmu-mir-6947, mmu-mir-5100, mmu-mir-7674, mmu-mir-7081, mmu-mir-6984, mmu-mir-148b, mmu-mir-3061, mmu-mir-7666, mmu-mir-6391, mmu-mir-1958, mmu-let-7a-1, mmu-mir-7054, mmu-mir-1947, mmu-mir-8098, mmu-mir-3084-1, mmu-mir-331, mmu-mir-7071, mmu-mir-3088, mmu-mir-1934, mmu-let-7f-2, mmu-mir-1981, mmu-mir-7075,
mmu-mir-140, mmu-mir-345, mmu-mir-6958, mmu-mir-32, mmu-mir-7073, mmu-mir-5123, mmu-mir-6959, mmu-mir-7061, mmu-mir-7672, mmu-mir-3067, mmu-mir-3082, mmu-mir-1950, mmu-mir-3064, mmu-mir-6966, mmu-mir-103-2, mmu-mir-5133, mmu-mir-1b, mmu-mir-7021, mmu-mir-8101, mmu-mir-207, mmu-mir-761, mmu-mir-7042, mmu-mir-1960, mmu-mir-6905, mmu-mir-350,
mmu-mir-3068, mmu-mir-7002, mmu-mir-709, mmu-mir-151, mmu-let-7f-1, mmu-mir-3084-2, mmu-mir-3098, mmu-mir-7663, mmu-mir-671, mmu-mir-9769, mmu-mir-7119, mmu-mir-7578, mmu-mir-6371, mmu-mir-6913, mmu-mir-219c, mmu-mir-7675, mmu-mir-6975, mmu-mir-7029, mmu-mir-423, mmu-mir-7652, mmu-mir-7028, mmu-mir-6988, mmu-mir-7647, mmu-mir-6400, mmu-mir-721,
mmu-mir-686, mmu-mir-7008, mmu-mir-6915, mmu-mir-7654, mmu-mir-7026, mmu-mir-7015, mmu-mir-704, mmu-mir-6991, mmu-mir-598, mmu-mir-7038, mmu-mir-3092, mmu-mir-5116, mmu-mir-7116, mmu-mir-7092, mmu-mir-98, mmu-mir-320, mmu-mir-7070, mmu-mir-877, mmu-mir-5624, mmu-mir-5121, mmu-mir-29c, mmu-mir-6897, mmu-mir-5709, mmu-mir-3069, mmu-mir-6967-1,
mmu-mir-1191a, mmu-mir-7033, mmu-mir-7237, mmu-mir-6998, mmu-mir-1964, mmu-mir-6359, mmu-mir-7060, mmu-mir-1930, mmu-mir-6999, mmu-mir-7225, mmu-mir-7030, mmu-mir-6900, mmu-mir-1943, mmu-mir-1898, mmu-mir-491, mmu-mir-6345, mmu-mir-6769b, mmu-mir-6910, mmu-mir-219b, mmu-mir-7020, mmu-mir-6971, mmu-mir-6911, mmu-mir-3113, mmu-mir-3057, mmu-mir-702,
mmu-mir-6987, mmu-mir-16-2, mmu-mir-7665, mmu-mir-677, mmu-mir-30e, mmu-mir-30c-1, mmu-mir-3960, mmu-mir-7667, mmu-mir-698, mmu-mir-1982, mmu-mir-3112, mmu-mir-3062, mmu-mir-7013, mmu-mir-6407, mmu-mir-6952, mmu-mir-8097, mmu-mir-7082, mmu-mir-7670, mmu-mir-7017, mmu-mir-7069, mmu-mir-8093, mmu-let-7i, mmu-mir-7682, mmu-mir-1306, mmu-mir-5618,
mmu-mir-6898, mmu-mir-361, mmu-mir-6902, mmu-mir-7064, mmu-mir-7a-1, mmu-mir-7024
